Signature: Leukemia_Dunne06_40genes
Species: Homo sapiens
Database: GeneSigDB
Description: Table 1. Genes affected by AML1/MTG8 depletion in Kasumi-1 cells: cDNA array analysis Changes in expression levels are shown as ratios between cells treated with active siRNA (siAGF1) and cells treated with control siRNA (siAGF6). Genes also found to be affected by oligonucleotide array analysis of AML1-MTG8-depleted Kasumi-1 cells are shown in bold  genes changed both in AML1/MTG8-depleted Kasumi-1 cells and AML blasts are underlined.
Tissue: Leukemia
Study organism: Human
Platform: affy_U133Plus2
Source paper: PMID 16652140, Table11

Genes (34):
BAALC CD302 LYZ AZU1 SPCS3 ECM1 ARL15 OS9 DUSP6 SLA TSPAN7 GCA IFI16 ICAM3 ALOX5AP IGFBP7 LAPTM5 LCP1 CTSG IL6R EDIL3 BPI NKG7 ATG16L2 BTG1
SAMSN1 ELK3 ADAM12 SLC2A3 CSF3R FOSL2 ITM2C ALDH3B1 MTSS1
